Organism: Canis lupus familiaris
Source: Gene Ontology annotations
Aspect: biological process
Evidence codes: IEA electronic annotation

Genes annotated directly (2):
- VSIG4 (V-set and immunoglobulin domain containing 4): involved in, IEA
- SUSD4 (sushi domain containing 4): involved in, IEA

GO term: negative regulation of complement activation, alternative pathway
Any process that stops, prevents, or reduces the frequency, rate or extent of complement activation by the alternative pathway.
Identifier: GO:0045957
Synonyms: down regulation of complement activation, alternative pathway; down-regulation of complement activation, alternative pathway; downregulation of complement activation, alternative pathway; negative regulation of complement cascade, alternative pathway
Parent terms: is a regulation of complement activation, alternative pathway; is a negative regulation of innate immune response; is a negative regulation of complement activation
Regulates: negatively regulates complement activation, alternative pathway
